Organism: Homo sapiens
Source: miEAA, NPInter mature

microRNAs (29):
- hsa-miR-135b-3p
- hsa-miR-3121-3p
- hsa-miR-548u
- hsa-miR-589-3p
- hsa-miR-524-3p
- hsa-miR-4273
- hsa-miR-1296-5p
- hsa-miR-4271
- hsa-miR-26a-2-3p
- hsa-miR-376a-5p
- hsa-miR-379-3p
- hsa-miR-149-3p
- hsa-miR-940
- hsa-miR-3153
- hsa-miR-186-3p
- hsa-miR-630
- hsa-miR-96-3p
- hsa-miR-4257
- hsa-miR-767-3p
- hsa-miR-2116-3p
- hsa-miR-3132
- hsa-miR-2861
- hsa-miR-574-3p
- hsa-miR-1247-5p
- hsa-miR-22-3p
- hsa-miR-26a-1-3p
- hsa-miR-520d-3p
- hsa-miR-3133
- hsa-miR-135a-5p

microRNA set: PDE2A
